Organism: Rattus norvegicus
Source: Gene Ontology annotations
Aspect: biological process
Evidence codes: IEA electronic annotation; ISO sequence orthology; ISS sequence or structural similarity

Genes annotated directly (7):
- Mef2c (myocyte enhancer factor 2C): involved in, ISS; ISO
- Myocd (myocardin): acts upstream of or within, ISO
- Nrg1 (neuregulin 1): involved in, ISO
- Rara (retinoic acid receptor, alpha): acts upstream of or within, ISO | involved in, IEA
- Rarb (retinoic acid receptor, beta): acts upstream of or within, ISO | involved in, IEA
- Rxra (retinoid X receptor alpha): acts upstream of or within, ISO
- Rxrb (retinoid X receptor beta): acts upstream of or within, ISO

Further genes annotated to more specific terms (12):
- Atg5 (autophagy related 5)
- Bmp10 (bone morphogenetic protein 10)
- Ccnb1 (cyclin B1)
- Cdk1 (cyclin-dependent kinase 1)
- Fhl2 (four and a half LIM domains 2)
- Hey2 (hes-related family bHLH transcription factor with YRPW motif 2)
- Lmna (lamin A/C)
- Myh10 (myosin heavy chain 10)
- Nkx2-5 (NK2 homeobox 5)
- Nkx2-6 (NK2 homeobox 6)
- Pitx2 (paired-like homeodomain 2)
- Prox1 (prospero homeobox 1)

GO term: ventricular cardiac muscle cell differentiation
The process in which a relatively unspecialized cell acquires specialized features of a ventricular cardiac muscle cell. Cardiac muscle cells are striated muscle cells that are responsible for heart contraction. The ventricle is the part of the heart that pumps blood out of the organ.
Identifier: GO:0055012
Synonyms: ventricular cardiomyocyte differentiation; ventricular heart muscle cell differentiation
Parent terms: is a cardiac muscle cell differentiation
Child terms with annotated genes: ventricular cardiac muscle cell development (12)
